EAPP (E2F associated phosphoprotein)
Homo sapiens, RegNetwork

Targets (4):
ABCB1, CDKN1A, CDKN2A, MAOB
